FANCM-MHF complex
Xenopus tropicalis, Gene Ontology annotations

A protein complex contains the proteins FANCM and MHF, or their orthologs, plays an essential role in DNA remodeling, protects replication forks, and is conserved in eukaryotes.

Identifier: GO:0071821
Parent terms: is a nuclear protein-containing complex
Aspect: cellular component
Evidence codes: IBA biological aspect of ancestor; IEA electronic annotation

Genes annotated directly (2):
- cenps (centromere protein S): part of, IEA; IBA
- cenpx (centromere protein X): part of, IBA
